Signature: Breast_Mackay03_61genes
Species: Homo sapiens
Database: GeneSigDB
Description: Table 1. List of differentially expressed genes by cDNA microarray analysis
Tissue: Breast
Study organism: Human
Platform: Custom cDNA Array
Source paper: PMID 12730682, Table11

Genes (58):
ADORA3, AGR2, ALDOC, BNIP3L, C4BPB, CAVIN1, CDH3, CHST2, CPS1, CRIP1, DNAJB6, EDN2, EMP1, EMP3, ERBB2, FN1, GAS6, GTF3A, H19, HSPB1, IGFBP3, KIFC3, KLHDC3, LGALS1, LPCAT1,
MME, MYL9, NDRG1, NNMT, NPTX2, NR1H2, P4HA2, PCK2, PFKFB3, PFN2, PRDX2, PRR15L, PSMD8, RPL17, RPS10, RRAD, S100A4, S100P, SEC61A1, SLC1A6, SLPI, SPAG1, SPARC, SPINT2, SQLE,
ST3GAL4, STMN3, TAGLN, TGM1, USF2, VIM, WFS1, ZFP36L2
